# regulation of neuronal synaptic plasticity

Organism: Danio rerio
Source: FishEnrichr library Phenotype GeneRIF
Set type: genes linked to the term through PubMed papers that mention both

Genes (9):
hoxb4a, clstn1, entpd1, dnd1, nptx2a, tp53, zdhhc15b, elavl2, panx1a
